Relations of Homo sapiens TRIM25 in curated interaction databases, through Pathway Commons (part 1 of 3)

TRIM25 interacts with AACS (BioGRID) [PMID 29117863]; ABCA13 (BioGRID) [PMID 29117863]; ABCB7 (BioGRID) [PMID 29117863]; ABCC1 (BioGRID) [PMID 29117863]; ABCC4 (BioGRID) [PMID 29117863]; ABCD1 (BioGRID) [PMID 29117863]; ABCD3 (BioGRID) [PMID 29117863]; ABCF1 (BioGRID) [PMID 29117863]; ABCF2 (BioGRID) [PMID 29117863]; ABHD12 (BioGRID) [PMID 29117863]; ABHD15-AS1 (BioGRID) [PMID 29117863]; ABI2 (BioGRID) [PMID 29117863]; ABL1 (BioGRID) [PMID 29117863]; ABL2 (BioGRID) [PMID 29117863]; ABLIM1 (BioGRID) [PMID 29117863]; ABR (BioGRID) [PMID 29117863]; ABTB2 (BioGRID) [PMID 29117863]; ACACA (BioGRID) [PMID 29117863]; ACADVL (BioGRID) [PMID 29117863]; ACE2 (BioGRID) [PMID 36057605]; ACLY (BioGRID) [PMID 24399297]; ACO2 (BioGRID) [PMID 29117863]; ACOT13 (BioGRID) [PMID 29117863]; ACOT9 (BioGRID) [PMID 29117863]; ACSL1 (BioGRID) [PMID 29117863].
TRIM25 interacts with ACSL3 (BioGRID) [PMID 29117863]; ACTBL2 (IntAct) [PMID 22810585]; ACTG1P14 (BioGRID) [PMID 29117863]; ACTN1 (BioGRID) [PMID 29117863]; ACTN4 (BioGRID) [PMID 29117863]; ACTR1B (BioGRID) [PMID 29117863]; ADAM10 (BioGRID) [PMID 29117863]; ADAM15 (BioGRID) [PMID 29117863]; ADAP2 (BioGRID) [PMID 29117863]; ADAR (IntAct) [PMID 22810585, 23853584]; ADARB1 (BioGRID) [PMID 29117863, 32433965]; ADAT1 (BioGRID) [PMID 29117863]; ADCY6 (BioGRID) [PMID 29117863]; ADD1 (BioGRID) [PMID 29117863]; ADGRA3 (BioGRID) [PMID 29117863]; ADGRE5 (BioGRID) [PMID 29117863]; ADGRF3 (BioGRID) [PMID 29117863]; ADGRL1 (BioGRID) [PMID 29117863]; ADIPOR1 (BioGRID) [PMID 29117863]; ADNP (BioGRID) [PMID 29117863]; ADPGK (BioGRID) [PMID 29117863]; ADPGK-AS1 (BioGRID) [PMID 29117863]; ADPRS (BioGRID) [PMID 29117863]; ADRA2C (BioGRID) [PMID 29117863]; ADRM1 (BioGRID) [PMID 29117863].
TRIM25 interacts with ADSL (BioGRID) [PMID 29117863]; ADSS2 (BioGRID) [PMID 29117863]; AFAP1 (BioGRID) [PMID 29117863]; AFAP1-AS1 (BioGRID) [PMID 29117863]; AFAP1L1 (BioGRID) [PMID 29117863]; AFDN (BioGRID) [PMID 29117863]; AFF1 (BioGRID) [PMID 29117863]; AFF4 (BioGRID) [PMID 29117863]; AFG3L2 (BioGRID) [PMID 29117863]; AGAP1 (BioGRID) [PMID 29117863]; AGAP3 (BioGRID) [PMID 29117863]; AGBL5 (BioGRID) [PMID 29117863]; AGFG1 (BioGRID) [PMID 29117863]; AGFG2 (BioGRID) [PMID 29117863]; AGK (BioGRID) [PMID 29117863]; AGO2 (BioGRID) [PMID 29117863]; AGPAT1 (BioGRID) [PMID 29117863]; AGPAT2 (BioGRID) [PMID 29117863]; AGR2 (BioGRID) [PMID 30575818]; AGTRAP (BioGRID) [PMID 29117863]; AHDC1 (BioGRID) [PMID 29117863]; AHNAK (BioGRID) [PMID 29117863]; AHR (BioGRID) [PMID 29117863]; AIFM1 (BioGRID) [PMID 29117863]; AK4 (BioGRID) [PMID 29117863].
TRIM25 interacts with AKAP10 (BioGRID) [PMID 29117863]; AKAP13 (BioGRID) [PMID 29117863]; AKAP8L (BioGRID) [PMID 29117863]; AKIRIN1 (BioGRID) [PMID 29117863]; AKT1S1 (BioGRID) [PMID 29117863]; ALDH1B1 (BioGRID) [PMID 35831314]; ALDH1L2 (BioGRID) [PMID 29117863]; ALDOA (IntAct/BioGRID) [PMID 22810585, 29117863]; ALG8 (BioGRID) [PMID 29117863]; ALG9 (BioGRID) [PMID 29117863]; ALG9-IT1 (BioGRID) [PMID 29117863]; ALKBH5 (BioGRID) [PMID 29117863]; ALMS1 (BioGRID) [PMID 29117863]; ALPP (BioGRID) [PMID 29117863]; ALYREF (BioGRID) [PMID 29117863]; AMBRA1 (BioGRID) [PMID 29117863]; AMFR (BioGRID) [PMID 24810856]; ANAPC1 (BioGRID) [PMID 29117863]; ANAPC11 (BioGRID) [PMID 29117863]; ANAPC5 (BioGRID) [PMID 29117863]; ANAPC7 (BioGRID) [PMID 29117863]; ANGEL2 (BioGRID) [PMID 29117863]; ANGPTL7 (BioGRID) [PMID 29117863]; ANKH (BioGRID) [PMID 29117863]; ANKHD1 (BioGRID) [PMID 29117863].
TRIM25 interacts with ANKHD1-EIF4EBP3 (BioGRID) [PMID 29117863]; ANKLE2 (BioGRID) [PMID 29117863]; ANKRD11 (BioGRID) [PMID 29117863]; ANKRD13C (BioGRID) [PMID 29117863]; ANKRD19P (BioGRID) [PMID 29117863]; ANKRD28 (BioGRID) [PMID 29117863]; ANKRD30BL (BioGRID) [PMID 29117863]; ANKRD33B (BioGRID) [PMID 29117863]; ANKRD52 (BioGRID) [PMID 29117863]; ANKS1A (BioGRID) [PMID 29117863]; ANKS3 (BioGRID) [PMID 29117863]; ANKS6 (BioGRID) [PMID 29117863]; ANKUB1 (BioGRID) [PMID 29117863]; ANLN (BioGRID) [PMID 29117863]; ANP32E (BioGRID) [PMID 29117863]; ANTXR1 (BioGRID) [PMID 29117863]; ANXA1 (BioGRID) [PMID 29117863]; ANXA2 (BioGRID) [PMID 29117863]; ANXA5 (BioGRID) [PMID 29117863]; ANXA6 (BioGRID) [PMID 29117863]; ANXA8 (BioGRID) [PMID 29117863]; ANXA8L1 (BioGRID) [PMID 29117863]; AP1B1 (BioGRID) [PMID 29117863]; AP1S1 (BioGRID) [PMID 29117863]; AP2A1 (BioGRID) [PMID 29117863].
TRIM25 interacts with AP2B1 (BioGRID) [PMID 29117863]; AP2M1 (BioGRID) [PMID 29117863]; AP3B1 (BioGRID) [PMID 29117863]; AP3S2 (BioGRID) [PMID 29117863]; APBB3 (BioGRID) [PMID 29117863]; APC (IntAct/BioGRID) [PMID 25640309]; API5 (BioGRID) [PMID 29117863]; APLP2 (BioGRID) [PMID 29117863]; APOL2 (BioGRID) [PMID 29117863]; APOLD1 (BioGRID) [PMID 29117863]; APP (BioGRID) [PMID 29117863]; AR (BioGRID) [PMID 32814769]; ARAP1 (BioGRID) [PMID 29117863]; ARAP1-AS2 (BioGRID) [PMID 29117863]; ARF3 (BioGRID) [PMID 29117863]; ARFGEF2 (BioGRID) [PMID 29117863]; ARFRP1 (BioGRID) [PMID 29117863]; ARG1 (BioGRID) [PMID 29117863]; ARHGAP1 (BioGRID) [PMID 29117863]; ARHGAP11A (BioGRID) [PMID 29117863]; ARHGAP27 (BioGRID) [PMID 29117863]; ARHGAP32 (BioGRID) [PMID 29117863]; ARHGAP39 (BioGRID) [PMID 29117863]; ARHGAP4 (BioGRID) [PMID 29117863]; ARHGEF11 (BioGRID) [PMID 29117863].
TRIM25 interacts with ARHGEF12 (BioGRID) [PMID 29117863]; ARHGEF34P (BioGRID) [PMID 29117863]; ARHGEF4 (BioGRID) [PMID 29117863]; ARID1A (BioGRID) [PMID 29117863]; ARID1B (BioGRID) [PMID 29117863]; ARID2 (BioGRID) [PMID 29117863]; ARID4B (BioGRID) [PMID 29117863]; ARIH1 (BioGRID) [PMID 29117863]; ARK2N (BioGRID) [PMID 29117863]; ARL4C (BioGRID) [PMID 29117863]; ARL5A (BioGRID) [PMID 29117863]; ARMH1 (BioGRID) [PMID 29117863]; ARMH3 (BioGRID) [PMID 29117863]; ARMH4 (BioGRID) [PMID 29117863]; ARPC1A (BioGRID) [PMID 29117863]; ARPC1B (BioGRID) [PMID 29117863]; ARPC4 (BioGRID) [PMID 29117863]; ARPC4-TTLL3 (BioGRID) [PMID 29117863]; ARPC5 (BioGRID) [PMID 29117863]; ARPIN (BioGRID) [PMID 29117863]; ARPIN-AP3S2 (BioGRID) [PMID 29117863]; ARPP19 (BioGRID) [PMID 29117863]; ASAP1 (BioGRID) [PMID 29117863]; ASB13 (BioGRID) [PMID 29117863]; ASCC2 (BioGRID) [PMID 29395067].
TRIM25 interacts with ASNS (BioGRID) [PMID 29117863]; ASPH (BioGRID) [PMID 29117863]; ASS1 (BioGRID) [PMID 29117863]; ASXL2 (BioGRID) [PMID 29117863]; ATAD2 (BioGRID) [PMID 29117863, 35085891]; ATAD3A (BioGRID) [PMID 29117863]; ATAD3C (BioGRID) [PMID 29117863]; ATE1 (BioGRID) [PMID 29117863]; ATF1 (BioGRID) [PMID 29117863]; ATF3 (BioGRID) [PMID 29117863]; ATF6 (BioGRID) [PMID 29117863]; ATG16L1 (BioGRID) [PMID 30196744]; ATG2A (BioGRID) [PMID 29117863]; ATG7 (BioGRID) [PMID 29117863]; ATL3 (BioGRID) [PMID 29117863]; ATN1 (BioGRID) [PMID 29117863]; ATOX1 (BioGRID) [PMID 29117863]; ATP11A (BioGRID) [PMID 29117863]; ATP1B1 (BioGRID) [PMID 29117863]; ATP1B3 (BioGRID) [PMID 29117863]; ATP2A2 (BioGRID) [PMID 29117863]; ATP2B1 (BioGRID) [PMID 29117863]; ATP2B4 (BioGRID) [PMID 29117863]; ATP5F1A (BioGRID) [PMID 35831314]; ATP5F1B (IntAct) [PMID 22810585].
TRIM25 interacts with ATP5PB (BioGRID) [PMID 29117863]; ATP6V1G1 (IntAct) [PMID 23853584]; ATP6V1G2-DDX39B (BioGRID) [PMID 29117863]; ATPSCKMT (BioGRID) [PMID 29117863]; ATXN2L (IntAct) [PMID 22810585]; ATXN7L3B (BioGRID) [PMID 29117863]; AXIN1 (BioGRID) [PMID 29117863]; AZGP1 (BioGRID) [PMID 29117863]; B2M (IntAct) [PMID 20064372]; B3GALNT2 (BioGRID) [PMID 29117863]; B4GALNT1 (BioGRID) [PMID 29117863]; B4GALT1 (BioGRID) [PMID 29117863]; B4GALT1-AS1 (BioGRID) [PMID 29117863]; B4GALT3 (BioGRID) [PMID 29117863]; B4GALT5 (BioGRID) [PMID 29117863]; B4GALT7 (BioGRID) [PMID 29117863]; BABAM1 (BioGRID) [PMID 29117863]; BACE2 (BioGRID) [PMID 29117863]; BAG2 (BioGRID) [PMID 29117863]; BAG6 (BioGRID) [PMID 29117863]; BAHCC1 (BioGRID) [PMID 29117863]; BAIAP2 (BioGRID) [PMID 29117863]; BANP (IntAct/BioGRID) [PMID 20064372, 29117863]; BASP1 (IntAct) [PMID 22810585]; BAX (BioGRID) [PMID 29117863].
TRIM25 interacts with BBX (BioGRID) [PMID 29117863]; BCAR1 (BioGRID) [PMID 29117863]; BCAR3 (BioGRID) [PMID 29117863]; BCAT2 (BioGRID) [PMID 29117863]; BCL2L1 (IntAct) [PMID 23853584]; BCL2L2-PABPN1 (BioGRID) [PMID 29117863]; BCL7B (BioGRID) [PMID 29117863]; BCL9 (BioGRID) [PMID 29117863]; BCLAF1 (IntAct) [PMID 23853584]; BCOR (BioGRID) [PMID 29117863]; BCR (BioGRID) [PMID 29117863]; BICD1 (BioGRID) [PMID 28718761]; BICD2 (BioGRID) [PMID 28718761]; BID (BioGRID) [PMID 29117863]; BIN1 (BioGRID) [PMID 29117863]; BIRC2 (BioGRID) [PMID 29117863]; BLCAP (BioGRID) [PMID 29117863]; BLMH (BioGRID) [PMID 29117863]; BLOC1S3 (BioGRID) [PMID 29117863]; BLOC1S6 (BioGRID) [PMID 29117863]; BLTP2 (BioGRID) [PMID 29117863]; BLVRA (BioGRID) [PMID 29117863]; BMERB1 (BioGRID) [PMID 29117863]; BMI1 (BioGRID) [PMID 24457600]; BMP6 (BioGRID) [PMID 29117863].
TRIM25 interacts with BMP7 (BioGRID) [PMID 30663414]; BMPR1A (BioGRID) [PMID 29117863]; BOP1 (BioGRID) [PMID 29117863]; BRAF (BioGRID) [PMID 29117863]; BRCA1 (BioGRID) [PMID 26831064]; BRD1 (BioGRID) [PMID 29117863]; BRD3 (BioGRID) [PMID 29117863]; BRD3OS (BioGRID) [PMID 29117863]; BRD4 (BioGRID) [PMID 29117863, 31239290, 32416067]; BRD7 (BioGRID) [PMID 30940648]; BRD9 (BioGRID) [PMID 29117863]; BRI3BP (BioGRID) [PMID 29117863]; BRIX1 (BioGRID) [PMID 29117863]; BRSK2 (BioGRID) [PMID 29117863]; BSG (BioGRID) [PMID 29117863]; BST2 (BioGRID) [PMID 29117863]; BTAF1 (BioGRID) [PMID 29117863]; BTBD1 (BioGRID) [PMID 29117863]; BTBD3 (BioGRID) [PMID 29117863]; BTF3 (BioGRID) [PMID 33644029]; BTRC (BioGRID) [PMID 29117863]; BUD23 (BioGRID) [PMID 29117863]; C12orf57 (BioGRID) [PMID 29117863]; C19orf44 (BioGRID) [PMID 29117863]; C1QBP (BioGRID) [PMID 29117863].
TRIM25 interacts with C22orf39 (BioGRID) [PMID 29117863]; C2CD3 (BioGRID) [PMID 29117863]; C2orf88 (BioGRID) [PMID 29117863]; C4orf19 (BioGRID) [PMID 29117863]; C7orf50 (BioGRID) [PMID 29117863]; C9orf78 (BioGRID) [PMID 26344197]; CABLES1 (BioGRID) [PMID 29117863]; CACNA2D1 (BioGRID) [PMID 29117863]; CALM2 (IntAct) [PMID 22810585]; CALML5 (BioGRID) [PMID 29117863]; CALR (IntAct/BioGRID) [PMID 22810585, 29117863]; CAMKK2 (BioGRID) [PMID 29117863]; CAMTA1 (BioGRID) [PMID 29117863]; CAND1 (BioGRID) [PMID 29117863]; CANX (BioGRID) [PMID 29117863]; CAP1 (BioGRID) [PMID 35831314]; CAPN15 (BioGRID) [PMID 29117863]; CAPZA2 (BioGRID) [PMID 29117863]; CAPZB (BioGRID) [PMID 29117863]; CARS1 (IntAct/BioGRID) [PMID 23853584, 29117863]; CARS1-AS1 (BioGRID) [PMID 29117863]; CASP14 (BioGRID) [PMID 29117863]; CASP2 (BioGRID) [PMID 31842382]; CASP7 (BioGRID) [PMID 36611995]; CASZ1 (BioGRID) [PMID 29117863].
TRIM25 interacts with CBL (BioGRID) [PMID 29117863]; CBR4 (BioGRID) [PMID 29117863]; CBS (BioGRID) [PMID 29117863]; CBY1 (BioGRID) [PMID 29117863]; CCAR2 (IntAct) [PMID 22810585]; CCDC134 (BioGRID) [PMID 29117863]; CCDC144NL-AS1 (BioGRID) [PMID 29117863]; CCDC174 (BioGRID) [PMID 29117863]; CCDC200 (BioGRID) [PMID 29117863]; CCDC22 (BioGRID) [PMID 26344197, 29117863]; CCDC47 (BioGRID) [PMID 29117863]; CCDC6 (BioGRID) [PMID 29117863]; CCDC8 (BioGRID) [PMID 24711643]; CCDC85C (BioGRID) [PMID 29117863]; CCDC88A (BioGRID) [PMID 29117863]; CCM2 (BioGRID) [PMID 29117863]; CCNC (BioGRID) [PMID 29117863]; CCND1 (BioGRID) [PMID 29117863]; CCNF (BioGRID) [PMID 29117863]; CCNG1 (BioGRID) [PMID 29117863]; CCNK (BioGRID) [PMID 29117863]; CCNT2 (BioGRID) [PMID 29117863]; CCT3 (BioGRID) [PMID 29117863]; CCT4 (BioGRID) [PMID 29117863]; CCT5 (IntAct/BioGRID) [PMID 22810585, 29117863].
TRIM25 interacts with CCT6A (BioGRID) [PMID 29117863]; CD109 (BioGRID) [PMID 29117863]; CD151 (BioGRID) [PMID 29117863]; CD276 (BioGRID) [PMID 29117863]; CD320 (BioGRID) [PMID 29117863]; CD44 (BioGRID) [PMID 29117863]; CD55 (BioGRID) [PMID 29117863]; CD81 (BioGRID) [PMID 29117863]; CDA (BioGRID) [PMID 26344197]; CDC123 (BioGRID) [PMID 29117863]; CDC26 (BioGRID) [PMID 29117863]; CDC42SE2 (BioGRID) [PMID 29117863]; CDCA5 (BioGRID) [PMID 29117863]; CDCP1 (BioGRID) [PMID 29117863]; CDH1 (BioGRID) [PMID 25468996]; CDIN1 (BioGRID) [PMID 29117863]; CDIP1 (BioGRID) [PMID 29117863]; CDK1 (BioGRID) [PMID 29117863]; CDK13 (BioGRID) [PMID 29117863]; CDK15 (IntAct/BioGRID) [PMID 28514442, 33961781]; CDK17 (BioGRID) [PMID 29117863]; CDK6 (BioGRID) [PMID 29117863]; CDKL5 (BioGRID) [PMID 29117863]; CEACAM19 (BioGRID) [PMID 29117863]; CEBPB (BioGRID) [PMID 29117863].
TRIM25 interacts with CELF1 (BioGRID) [PMID 29117863]; CELSR1 (BioGRID) [PMID 29117863]; CENPC (IntAct) [PMID 23853584]; CENPO (BioGRID) [PMID 29117863]; CENPT (BioGRID) [PMID 29117863]; CEP131 (BioGRID) [PMID 29395067]; CEP192 (BioGRID) [PMID 29395067]; CEP250 (BioGRID) [PMID 29117863]; CEP295NL (BioGRID) [PMID 29117863]; CEP72 (BioGRID) [PMID 29117863]; CEP85 (BioGRID) [PMID 29117863]; CERK (BioGRID) [PMID 29117863]; CERS2 (BioGRID) [PMID 29117863]; CERS6 (BioGRID) [PMID 29117863]; CERS6-AS1 (BioGRID) [PMID 29117863]; CFL1 (IntAct) [PMID 22810585]; CFTR (IntAct) [PMID 31324722, 36012204]; CGAS (BioGRID) [PMID 30471916]; CGN (BioGRID) [PMID 29117863]; CHADL (BioGRID) [PMID 29117863]; CHCHD3 (BioGRID) [PMID 29117863]; CHD3 (BioGRID) [PMID 29117863]; CHD4 (BioGRID) [PMID 29117863]; CHD7 (BioGRID) [PMID 29117863]; CHERP (BioGRID) [PMID 29117863].
TRIM25 interacts with CHFR (BioGRID) [PMID 29117863]; CHML (BioGRID) [PMID 29117863]; CHMP1B (BioGRID) [PMID 29117863]; CHN1 (BioGRID) [PMID 29117863]; CHPF (BioGRID) [PMID 29117863]; CHRNB4 (BioGRID) [PMID 29117863]; CHST11 (BioGRID) [PMID 29117863]; CHTF8 (BioGRID) [PMID 29117863]; CIC (BioGRID) [PMID 33115448]; CIDEB (BioGRID) [PMID 29117863]; CIT (IntAct) [PMID 28169297]; CITED4 (BioGRID) [PMID 29117863]; CKB (IntAct) [PMID 22810585]; CLASP1 (BioGRID) [PMID 29117863]; CLCN3 (BioGRID) [PMID 29117863]; CLCN7 (BioGRID) [PMID 29117863]; CLDN12 (BioGRID) [PMID 29117863]; CLEC3A (BioGRID) [PMID 29117863]; CLIC4 (BioGRID) [PMID 29117863]; CLK3 (BioGRID) [PMID 29117863]; CLN6 (BioGRID) [PMID 29117863]; CLNS1A (BioGRID) [PMID 29117863]; CLPTM1 (BioGRID) [PMID 29117863]; CLSTN1 (BioGRID) [PMID 29117863]; CLTA (BioGRID) [PMID 29117863].
TRIM25 interacts with CMC2 (BioGRID) [PMID 29117863]; CMIP (BioGRID) [PMID 29117863]; CMPK1 (BioGRID) [PMID 29117863]; CMSS1 (BioGRID) [PMID 29117863]; CMTM4 (BioGRID) [PMID 29117863]; CMTM8 (BioGRID) [PMID 29117863]; CMTR1 (BioGRID) [PMID 30320910]; CNNM2 (BioGRID) [PMID 29117863]; CNNM3 (BioGRID) [PMID 29117863]; CNNM4 (BioGRID) [PMID 29117863]; CNOT1 (BioGRID) [PMID 29117863]; CNPY2 (BioGRID) [PMID 29117863]; CNPY3 (BioGRID) [PMID 29117863]; CNTNAP1 (BioGRID) [PMID 30792309]; COBL (BioGRID) [PMID 29117863]; COCH (BioGRID) [PMID 29117863]; COG8 (BioGRID) [PMID 29117863]; COL5A1 (BioGRID) [PMID 29117863]; COL6A1 (BioGRID) [PMID 29117863]; COLGALT1 (BioGRID) [PMID 29117863]; COMMD1 (BioGRID) [PMID 29117863]; COMMD4 (BioGRID) [PMID 26344197]; COMTD1 (BioGRID) [PMID 29117863]; COP1 (BioGRID) [PMID 29117863]; COPE (BioGRID) [PMID 29117863].
TRIM25 interacts with COPRS (IntAct) [PMID 28169297]; COPS2 (BioGRID) [PMID 29117863]; COPZ1 (BioGRID) [PMID 29117863]; COX15 (BioGRID) [PMID 29117863]; COX6A1 (BioGRID) [PMID 29117863]; COX7A2L (BioGRID) [PMID 29117863]; CPA4 (BioGRID) [PMID 29117863]; CPEB4 (BioGRID) [PMID 34781999]; CPNE1 (BioGRID) [PMID 29117863]; CPSF4 (IntAct) [PMID 23853584]; CPT1A (BioGRID) [PMID 29117863]; CREB3L2 (BioGRID) [PMID 29117863]; CREBBP (BioGRID) [PMID 29117863]; CREG2 (BioGRID) [PMID 29117863]; CRIM1 (BioGRID) [PMID 29117863]; CRK (IntAct/BioGRID) [PMID 35044719]; CRLF3 (BioGRID) [PMID 29117863]; CRNKL1 (BioGRID) [PMID 29117863]; CRNN (BioGRID) [PMID 29117863]; CROCC (BioGRID) [PMID 29117863]; CROCCP4 (BioGRID) [PMID 29117863]; CRTAP (BioGRID) [PMID 29117863]; CRTC2 (BioGRID) [PMID 29117863]; CRTC3 (BioGRID) [PMID 29117863]; CRTC3-AS1 (BioGRID) [PMID 29117863].
TRIM25 interacts with CS (BioGRID) [PMID 29117863]; CSDE1 (BioGRID) [PMID 29117863]; CSF1 (BioGRID) [PMID 29117863]; CSNK1A1 (BioGRID) [PMID 29117863]; CSNK1D (BioGRID) [PMID 29117863]; CSNK1G3 (BioGRID) [PMID 29117863]; CSTF3 (BioGRID) [PMID 29117863]; CTBP1 (BioGRID) [PMID 29117863]; CTBP1-AS (BioGRID) [PMID 29117863]; CTBP2 (BioGRID) [PMID 29117863]; CTC1 (BioGRID) [PMID 29117863]; CTCF (IntAct/BioGRID) [PMID 29117863, 34591612]; CTDNEP1 (BioGRID) [PMID 29117863]; CTLA4 (IntAct) [PMID 24515439]; CTNNA1 (BioGRID) [PMID 29117863]; CTNNA3 (BioGRID) [PMID 29117863]; CTNNAL1 (BioGRID) [PMID 29117863]; CTNNB1 (BioGRID) [PMID 29117863]; CTNND1 (BioGRID) [PMID 35780119]; CTPS1 (BioGRID) [PMID 29117863]; CTSB (BioGRID) [PMID 29117863]; CTSD (BioGRID) [PMID 29117863]; CTTNBP2NL (BioGRID) [PMID 29117863]; CUEDC1 (BioGRID) [PMID 29117863]; CUL3 (BioGRID) [PMID 35563538, 35831314].
TRIM25 interacts with CUL4A (BioGRID) [PMID 29117863]; CUL5 (BioGRID) [PMID 29117863]; CUL7 (BioGRID) [PMID 24711643]; CUTC (BioGRID) [PMID 29117863]; CUX1 (BioGRID) [PMID 29117863]; CYB561 (BioGRID) [PMID 29117863]; CYFIP1 (BioGRID) [PMID 29117863]; CYRIB (BioGRID) [PMID 29117863]; CYTH3 (BioGRID) [PMID 29117863]; DAB2IP (BioGRID) [PMID 29117863]; DAG1 (BioGRID) [PMID 29117863]; DAGLB (BioGRID) [PMID 29117863]; DALRD3 (BioGRID) [PMID 29117863]; DANCR (BioGRID) [PMID 29117863]; DAZAP1 (BioGRID) [PMID 29117863]; DAZAP2 (BioGRID) [PMID 29117863]; DCAF10 (BioGRID) [PMID 29117863]; DCAF13 (BioGRID) [PMID 29117863]; DCAF5 (BioGRID) [PMID 29117863]; DCAF6 (BioGRID) [PMID 29117863]; DCAF7 (IntAct/BioGRID) [PMID 28169297, 29117863]; DCP1A (BioGRID) [PMID 29117863]; DCTN1 (BioGRID) [PMID 29117863]; DCTN4 (BioGRID) [PMID 29117863]; DCUN1D4 (BioGRID) [PMID 29117863].
TRIM25 interacts with DCXR (BioGRID) [PMID 29117863]; DDAH1 (BioGRID) [PMID 29117863]; DDB1 (BioGRID) [PMID 29117863]; DDHD1 (BioGRID) [PMID 29117863]; DDRGK1 (BioGRID) [PMID 32807901]; DDX1 (IntAct/BioGRID) [PMID 28169297, 29117863]; DDX10 (BioGRID) [PMID 29117863]; DDX17 (BioGRID) [PMID 35831314]; DDX19B (IntAct/BioGRID) [PMID 26186194, 28514442]; DDX20 (BioGRID) [PMID 29117863]; DDX23 (BioGRID) [PMID 29117863]; DDX24 (BioGRID) [PMID 29117863]; DDX27 (BioGRID) [PMID 29117863]; DDX39B (BioGRID) [PMID 29117863]; DDX3P3 (BioGRID) [PMID 29117863]; DDX3X (BioGRID) [PMID 34445801]; DDX42 (BioGRID) [PMID 29117863]; DDX46 (BioGRID) [PMID 29117863]; DDX47 (BioGRID) [PMID 29117863]; DDX5 (BioGRID) [PMID 29117863, 32939012, 36012594]; DDX56 (IntAct/BioGRID) [PMID 23853584, 29117863]; DDX6 (BioGRID) [PMID 29117863, 35831314]; DEDD (BioGRID) [PMID 29117863]; DEF8 (BioGRID) [PMID 29117863]; DENND11 (BioGRID) [PMID 29117863].
TRIM25 interacts with DENND5A (BioGRID) [PMID 29117863]; DENND5B (BioGRID) [PMID 29117863]; DERL1 (BioGRID) [PMID 28137758]; DERPC (BioGRID) [PMID 29117863]; DGKD (BioGRID) [PMID 29117863]; DHFR (BioGRID) [PMID 29117863]; DHX15 (IntAct) [PMID 22810585]; DHX16 (BioGRID) [PMID 29117863]; DHX30 (IntAct) [PMID 22810585]; DHX33 (BioGRID) [PMID 29117863]; DHX34 (BioGRID) [PMID 29117863]; DHX36 (BioGRID) [PMID 29117863]; DHX58 (BioGRID) [PMID 31237466]; DHX8 (BioGRID) [PMID 29117863]; DHX9 (IntAct/BioGRID) [PMID 22810585, 29117863, 36012594]; DIAPH1 (BioGRID) [PMID 29117863]; DICER1 (BioGRID) [PMID 29117863, 33373584]; DIDO1 (BioGRID) [PMID 29117863]; DIO2 (BioGRID) [PMID 29117863]; DIP2B (BioGRID) [PMID 29117863]; DIP2C (BioGRID) [PMID 29117863]; DISC1FP1 (BioGRID) [PMID 29117863]; DLAT (BioGRID) [PMID 29117863]; DLGAP4 (BioGRID) [PMID 29117863]; DLGAP4-AS1 (BioGRID) [PMID 29117863].
TRIM25 interacts with DMD (BioGRID) [PMID 29117863]; DMTF1 (BioGRID) [PMID 29117863]; DMWD (BioGRID) [PMID 29117863]; DMXL1 (BioGRID) [PMID 29117863]; DNAJA1 (BioGRID) [PMID 29117863]; DNAJA2 (BioGRID) [PMID 29117863]; DNAJB4 (BioGRID) [PMID 29117863]; DNAJB6 (BioGRID) [PMID 29117863]; DNAJC11 (BioGRID) [PMID 29117863]; DNAJC14 (BioGRID) [PMID 29117863]; DNAJC3 (BioGRID) [PMID 29117863]; DNAJC5 (BioGRID) [PMID 29117863]; DNAJC6 (BioGRID) [PMID 29117863]; DNAJC7 (BioGRID) [PMID 33957083]; DNASE1 (BioGRID) [PMID 29117863]; DNASE2 (BioGRID) [PMID 29117863]; DNER (BioGRID) [PMID 29117863]; DNM2 (BioGRID) [PMID 29117863]; DNMT3A (BioGRID) [PMID 29117863]; DNTTIP2 (BioGRID) [PMID 29117863]; DOCK5 (BioGRID) [PMID 29117863]; DPP7 (BioGRID) [PMID 29117863]; DPP9 (BioGRID) [PMID 29117863]; DR1 (BioGRID) [PMID 29117863]; DSG1 (BioGRID) [PMID 29117863].
TRIM25 interacts with DST (BioGRID) [PMID 29117863]; DSTYK (BioGRID) [PMID 29117863]; DTX2 (BioGRID) [PMID 29117863]; DUS2 (IntAct) [PMID 23853584]; DVL3 (BioGRID) [PMID 29117863]; DYNC1LI1 (BioGRID) [PMID 29117863]; DYNC2I2 (BioGRID) [PMID 29117863]; DYNLL1 (BioGRID) [PMID 35831314]; DYRK1A (BioGRID) [PMID 29117863]; DZIP1 (BioGRID) [PMID 29117863]; E2F1 (BIND) [PMID 12808131]; E2F3 (BioGRID) [PMID 29117863]; E2F4 (BioGRID) [PMID 35253629]; EBI3 (BioGRID) [PMID 29117863]; ECHS1 (BioGRID) [PMID 29117863]; ECI1 (BioGRID) [PMID 29117863]; EDA (BioGRID) [PMID 29117863]; EDC3 (BioGRID) [PMID 29117863]; EDEM1 (BioGRID) [PMID 32423001]; EDF1 (BioGRID) [PMID 29117863]; EEF1A1 (IntAct/BioGRID) [PMID 22810585, 26344197]; EEF1A1P3 (BioGRID) [PMID 29117863]; EEF1A1P5 (IntAct) [PMID 22810585]; EEF1A1P6 (BioGRID) [PMID 29117863]; EEF1A2 (IntAct/BioGRID) [PMID 22810585, 24399297, 29117863].
TRIM25 interacts with EEF1D (BioGRID) [PMID 29117863]; EEF1G (BioGRID) [PMID 29117863]; EEF2 (IntAct/BioGRID) [PMID 22810585, 29117863]; EEIG1 (BioGRID) [PMID 29117863]; EEIG2 (BioGRID) [PMID 29117863]; EFEMP1 (BioGRID) [PMID 29117863]; EFHC2 (BioGRID) [PMID 29117863]; EFTUD2 (BioGRID) [PMID 28515276, 29117863]; EGFL7 (BioGRID) [PMID 29117863]; EGLN2 (BioGRID) [PMID 29117863]; EGLN3 (BioGRID) [PMID 29117863]; EHBP1 (BioGRID) [PMID 29117863]; EHBP1L1 (BioGRID) [PMID 29117863]; EIF2B4 (BioGRID) [PMID 29117863]; EIF2B5 (BioGRID) [PMID 29117863]; EIF2S2 (BioGRID) [PMID 29117863]; EIF2S3 (BioGRID) [PMID 29117863]; EIF3D (BioGRID) [PMID 29117863]; EIF3M (BioGRID) [PMID 29117863]; EIF4A1 (BioGRID) [PMID 29117863]; EIF4A2 (BioGRID) [PMID 29117863]; EIF4B (BioGRID) [PMID 29117863]; EIF4EBP1 (BioGRID) [PMID 29117863]; EIF4G1 (BioGRID) [PMID 29117863]; EIF4G3 (BioGRID) [PMID 35780119].
TRIM25 interacts with EIF5A (IntAct) [PMID 22810585]; EIF5A2 (IntAct) [PMID 22810585]; EIF5AL1 (IntAct) [PMID 22810585]; EIF6 (BioGRID) [PMID 29117863]; EIPR1 (BioGRID) [PMID 29117863]; ELAVL1 (IntAct/BioGRID) [PMID 22810585, 29117863, 35831314]; ELF2 (BioGRID) [PMID 29117863]; ELK4 (BioGRID) [PMID 29117863]; ELL (BioGRID) [PMID 29117863]; ELOA (BioGRID) [PMID 36376892]; ELOVL6 (BioGRID) [PMID 29117863]; ELP1 (BioGRID) [PMID 29117863]; ELP5 (BioGRID) [PMID 29117863]; EMC6 (BioGRID) [PMID 29117863]; EMC8 (BioGRID) [PMID 29117863]; ENAH (BioGRID) [PMID 29117863]; ENO1 (IntAct/BioGRID) [PMID 22810585, 23853584, 29117863]; ENOSF1 (BioGRID) [PMID 29117863]; EP300 (BioGRID) [PMID 29117863]; EPAS1 (BioGRID) [PMID 29117863]; EPB41 (BioGRID) [PMID 29117863]; EPB41L4A (BioGRID) [PMID 29117863]; EPB41L4A-AS1 (BioGRID) [PMID 29117863]; EPB41L4B (BioGRID) [PMID 29117863]; EPHA1 (BioGRID) [PMID 29117863].
TRIM25 interacts with EPS15L1 (BioGRID) [PMID 29117863]; ERBIN (IntAct) [PMID 23853584]; ERC1 (BioGRID) [PMID 29117863]; ERCC2 (BioGRID) [PMID 16884686]; ERCC3 (BioGRID) [PMID 29117863]; ERCC8 (BioGRID) [PMID 29117863]; ERG (BioGRID) [PMID 27626314]; ERGIC1 (BioGRID) [PMID 29117863]; ERGIC2 (BioGRID) [PMID 29117863]; ERGIC3 (BioGRID) [PMID 29117863]; ERH (IntAct) [PMID 22810585]; ERI1 (BioGRID) [PMID 29117863]; ERLIN1 (BioGRID) [PMID 29117863]; ERMP1 (BioGRID) [PMID 29117863]; ERP29 (BioGRID) [PMID 29117863]; ESCO1 (BioGRID) [PMID 29117863]; ESR1 (IntAct/BioGRID) [PMID 17418098, 31527615]; ESR2 (BioGRID) [PMID 29117863, 29509190]; ESRRA (BioGRID) [PMID 29117863]; ESYT2 (BioGRID) [PMID 29117863]; ETFA (BioGRID) [PMID 29117863]; ETV4 (BioGRID) [PMID 29117863]; ETV5 (BioGRID) [PMID 29117863]; EXO1 (BioGRID) [PMID 29117863]; EXOC3 (BioGRID) [PMID 29117863].
TRIM25 interacts with EXOC4 (BioGRID) [PMID 29117863]; EXOC6B (BioGRID) [PMID 29117863]; EXOSC3 (BioGRID) [PMID 29117863]; EYA3 (BioGRID) [PMID 29117863]; EZH2 (BioGRID) [PMID 24457600, 33966039]; EZR (BioGRID) [PMID 29117863]; FADS1 (BioGRID) [PMID 29117863]; FADS2 (BioGRID) [PMID 29117863]; FAF1 (BioGRID) [PMID 29117863]; FAF2 (BioGRID) [PMID 29117863]; FAM107B (BioGRID) [PMID 29117863]; FAM120A (BioGRID) [PMID 29117863]; FAM120AOS (BioGRID) [PMID 29117863]; FAM131A (BioGRID) [PMID 29117863]; FAM168A (BioGRID) [PMID 29117863]; FAM168B (BioGRID) [PMID 29117863]; FAM193A (BioGRID) [PMID 29395067]; FAM20C (BioGRID) [PMID 29117863]; FAM219A (BioGRID) [PMID 29117863]; FAM24B (BioGRID) [PMID 33961781]; FAM53B (BioGRID) [PMID 29117863]; FAM83B (BioGRID) [PMID 29117863]; FAM83H (BioGRID) [PMID 29117863]; FAM98A (IntAct) [PMID 28169297]; FAM98B (BioGRID) [PMID 26344197].
TRIM25 interacts with FANCI (BioGRID) [PMID 29117863]; FARP1 (BioGRID) [PMID 29117863]; FARP2 (BioGRID) [PMID 29117863]; FASTK (BioGRID) [PMID 29117863]; FAU (BioGRID) [PMID 29117863]; FBL (IntAct) [PMID 22810585]; FBLN1 (BioGRID) [PMID 29117863]; FBRSL1 (BioGRID) [PMID 29117863]; FBXL18 (BioGRID) [PMID 29117863]; FBXL6 (BioGRID) [PMID 29117863]; FBXO11 (BioGRID) [PMID 29117863]; FBXO2 (BioGRID) [PMID 29117863]; FBXO22 (BioGRID) [PMID 29117863]; FBXO46 (BioGRID) [PMID 29117863]; FBXO7 (BioGRID) [PMID 29117863]; FBXW7 (IntAct/BioGRID) [PMID 25640309, 31186535]; FCF1 (BioGRID) [PMID 29117863]; FDPS (BioGRID) [PMID 29117863]; FEM1B (BioGRID) [PMID 29117863]; FERMT2 (BioGRID) [PMID 29117863]; FEZ2 (BioGRID) [PMID 29117863]; FGD6 (BioGRID) [PMID 29117863]; FIS1 (BioGRID) [PMID 29117863]; FKBP10 (BioGRID) [PMID 29117863]; FKBP5 (IntAct/BioGRID) [PMID 28169297, 29117863].
TRIM25 interacts with FKRP (BioGRID) [PMID 29117863]; FLNB (IntAct/BioGRID) [PMID 22810585, 29117863]; FLNB-AS1 (BioGRID) [PMID 29117863]; FLOT1 (BioGRID) [PMID 29117863]; FMC1 (BioGRID) [PMID 29117863]; FMC1-LUC7L2 (BioGRID) [PMID 29117863]; FNBP1 (BioGRID) [PMID 29117863]; FNBP4 (BioGRID) [PMID 29117863]; FNDC3A (BioGRID) [PMID 29117863]; FNIP1 (BioGRID) [PMID 29117863]; FOXA1 (BioGRID) [PMID 30572598]; FOXJ3 (BioGRID) [PMID 29117863]; FOXK2 (BioGRID) [PMID 29117863]; FOXM1 (BioGRID) [PMID 29117863]; FPGS (BioGRID) [PMID 29117863]; FRAS1 (BioGRID) [PMID 29117863]; FRS2 (BioGRID) [PMID 29117863]; FSCN1 (BioGRID) [PMID 29117863]; FSTL3 (BioGRID) [PMID 29117863]; FTH1P23 (BioGRID) [PMID 29117863]; FTL (BioGRID) [PMID 33961781]; FTSJ3 (BioGRID) [PMID 29117863]; FUBP1 (BioGRID) [PMID 29117863]; FUS (IntAct/BioGRID) [PMID 22810585, 29117863]; FXR2 (IntAct) [PMID 20064372].
TRIM25 interacts with FYCO1 (BioGRID) [PMID 29117863]; FZD10 (BioGRID) [PMID 29117863]; FZR1 (BioGRID) [PMID 29117863, 33306668]; G3BP1 (IntAct/BioGRID) [PMID 26777405, 29117863, 29395067, 34799561]; G3BP2 (IntAct/BioGRID) [PMID 28514442, 29117863, 29379164, 29395067, 33961781, 34799561 and 1 more]; GACAT2 (BioGRID) [PMID 29117863]; GADD45GIP1 (BioGRID) [PMID 29117863]; GAK (BioGRID) [PMID 29117863]; GALNT1 (BioGRID) [PMID 29117863]; GALNT10 (BioGRID) [PMID 29117863]; GALNT2 (BioGRID) [PMID 29117863]; GAPDH (IntAct/BioGRID) [PMID 22810585, 29117863]; GAS2L3 (BioGRID) [PMID 29117863]; GAS5 (BioGRID) [PMID 29117863]; GATA1 (IntAct/BioGRID) [PMID 20211142]; GATAD2A (BioGRID) [PMID 29117863]; GATAD2B (BioGRID) [PMID 29117863]; GCNT2 (BioGRID) [PMID 29117863]; GDAP1 (BioGRID) [PMID 29117863]; GDAP2 (BioGRID) [PMID 29117863]; GDI2 (BioGRID) [PMID 29117863]; GEMIN7 (BioGRID) [PMID 29117863]; GET4 (BioGRID) [PMID 29117863]; GFOD1 (BioGRID) [PMID 29117863]; GFOD2 (BioGRID) [PMID 29117863].
TRIM25 interacts with GGA1 (BioGRID) [PMID 29117863]; GGCX (BioGRID) [PMID 29117863]; GGPS1 (BioGRID) [PMID 29117863]; GHDC (BioGRID) [PMID 29117863]; GIGYF2 (BioGRID) [PMID 29117863]; GIPC1 (IntAct/BioGRID) [PMID 23853584, 29117863]; GIPC2 (BioGRID) [PMID 29117863]; GIT1 (BioGRID) [PMID 29117863]; GLDC (BioGRID) [PMID 34244482]; GLIS2 (BioGRID) [PMID 29117863]; GLO1 (BioGRID) [PMID 29117863]; GLRX (BioGRID) [PMID 29117863]; GLRX3 (BioGRID) [PMID 29117863]; GLUL (BioGRID) [PMID 29117863, 35831314]; GLYR1 (IntAct) [PMID 23853584]; GMEB1 (IntAct) [PMID 23853584]; GNA11 (BioGRID) [PMID 29117863]; GNA13 (BioGRID) [PMID 29117863]; GNAI3 (BioGRID) [PMID 29117863]; GNAL (BioGRID) [PMID 29117863]; GNAQ (BioGRID) [PMID 29117863]; GNAS (BioGRID) [PMID 29117863]; GNB1 (IntAct/BioGRID) [PMID 22810585, 29117863]; GNB1L (BioGRID) [PMID 29117863]; GNB2 (IntAct) [PMID 22810585].
TRIM25 interacts with GNB3 (IntAct) [PMID 22810585]; GNB4 (IntAct) [PMID 22810585]; GNL2 (BioGRID) [PMID 29117863]; GNL3 (BioGRID) [PMID 29117863]; GNL3L (BioGRID) [PMID 29117863]; GNL3LP1 (BioGRID) [PMID 29117863]; GOLGA1 (BioGRID) [PMID 29117863]; GOLGA2P7 (BioGRID) [PMID 29117863]; GOLGA3 (BioGRID) [PMID 29117863]; GOLM1 (BioGRID) [PMID 29117863]; GOLM2 (BioGRID) [PMID 29117863]; GOLPH3 (BioGRID) [PMID 29117863]; GON4L (BioGRID) [PMID 29117863]; GOSR2 (BioGRID) [PMID 29117863]; GPAT3 (BioGRID) [PMID 29117863]; GPAT4 (BioGRID) [PMID 29117863]; GPATCH8 (BioGRID) [PMID 29117863]; GPBP1L1 (BioGRID) [PMID 29117863]; GPC1 (BioGRID) [PMID 29117863]; GPM6A (BioGRID) [PMID 29117863]; GPR161 (BioGRID) [PMID 29117863]; GPRASP3 (IntAct) [PMID 23853584]; GPRC5A (BioGRID) [PMID 29117863]; GPRIN3 (BioGRID) [PMID 29117863]; GPS2 (IntAct) [PMID 23853584].
TRIM25 interacts with GPSM2 (BioGRID) [PMID 29117863]; GPX4 (BioGRID) [PMID 29117863]; GRAMD1B (BioGRID) [PMID 29117863]; GRAMD2B (BioGRID) [PMID 29117863]; GRB2 (BioGRID) [PMID 29117863]; GREB1 (BioGRID) [PMID 29117863]; GRIK2 (IntAct/BioGRID) [PMID 21988832]; GRPEL1 (BioGRID) [PMID 29117863]; GRSF1 (BioGRID) [PMID 29117863]; GSE1 (BioGRID) [PMID 29117863]; GSK3A (BioGRID) [PMID 29117863]; GSK3B (BioGRID) [PMID 30711629, 34729304]; GSKIP (BioGRID) [PMID 29117863]; GSPT1 (BioGRID) [PMID 29117863]; GTF2E2 (BioGRID) [PMID 29117863]; GTF2F1 (BioGRID) [PMID 29117863]; GTF2H1 (BioGRID) [PMID 29117863]; GTF2IRD1 (BioGRID) [PMID 29117863]; GTF2IRD1P1 (BioGRID) [PMID 29117863]; GTF3C2 (BioGRID) [PMID 29117863]; GTF3C2-AS1 (BioGRID) [PMID 29117863]; GTF3C5 (BioGRID) [PMID 29117863]; GTPBP1 (BioGRID) [PMID 29117863]; GTPBP4 (BioGRID) [PMID 29117863]; GTPBP6 (BioGRID) [PMID 29117863].
TRIM25 interacts with GUSBP1 (BioGRID) [PMID 29117863]; GXYLT2 (BioGRID) [PMID 29117863]; H1-0 (BioGRID) [PMID 29117863]; H1-1 (IntAct) [PMID 22810585, 28169297]; H1-10 (IntAct) [PMID 28169297]; H1-2 (BioGRID) [PMID 29117863]; H1-6 (IntAct) [PMID 22810585]; H2AC11 (BioGRID) [PMID 29117863]; H2AC13 (BioGRID) [PMID 29117863]; H2AC15 (BioGRID) [PMID 29117863]; H2AC16 (BioGRID) [PMID 29117863]; H2AC17 (BioGRID) [PMID 29117863]; H2AZ2 (BioGRID) [PMID 29117863]; H2BC3 (BioGRID) [PMID 29117863]; H4C1 (IntAct) [PMID 22810585]; H4C11 (IntAct) [PMID 22810585]; H4C12 (IntAct) [PMID 22810585]; H4C13 (IntAct) [PMID 22810585]; H4C14 (IntAct) [PMID 22810585]; H4C15 (IntAct) [PMID 22810585]; H4C16 (IntAct) [PMID 22810585]; H4C2 (IntAct) [PMID 22810585]; H4C3 (IntAct) [PMID 22810585]; H4C4 (IntAct) [PMID 22810585]; H4C5 (IntAct) [PMID 22810585].
TRIM25 interacts with H4C6 (IntAct) [PMID 22810585]; H4C8 (IntAct) [PMID 22810585]; H4C9 (IntAct) [PMID 22810585]; HAL (BioGRID) [PMID 29117863]; HDAC2 (BioGRID) [PMID 30737378]; HDLBP (BioGRID) [PMID 36244648]; HECTD1 (BioGRID) [PMID 29117863]; HECTD4 (BioGRID) [PMID 29117863]; HECW2 (BioGRID) [PMID 24163370]; HELLS (BioGRID) [PMID 29117863]; HERC2 (BioGRID) [PMID 29117863]; HERC4 (BioGRID) [PMID 29117863]; HERPUD1 (BioGRID) [PMID 29117863]; HFM1 (BioGRID) [PMID 29117863]; HIC1 (BioGRID) [PMID 29117863]; HINT1 (BioGRID) [PMID 29117863]; HIP1 (BioGRID) [PMID 29117863]; HIP1R (BioGRID) [PMID 29117863]; HIPK2 (BioGRID) [PMID 29117863]; HIPK3 (BioGRID) [PMID 29117863]; HIRA (BioGRID) [PMID 29117863]; HIVEP1 (IntAct) [PMID 23853584]; HIVEP3 (BioGRID) [PMID 29117863]; HM13 (BioGRID) [PMID 29117863]; HM13-AS1 (BioGRID) [PMID 29117863].
TRIM25 interacts with HMG20A (BioGRID) [PMID 29117863]; HMGA1P3 (BioGRID) [PMID 29117863]; HNF4A (BIND) [PMID 14988562]; HNRNPA0 (IntAct/BioGRID) [PMID 22810585, 29117863]; HNRNPA1 (IntAct/BioGRID) [PMID 22810585, 29117863]; HNRNPA1L2 (IntAct) [PMID 22810585]; HNRNPA1P33 (BioGRID) [PMID 29117863]; HNRNPA2B1 (IntAct/BioGRID) [PMID 22810585, 29117863]; HNRNPA3 (IntAct/BioGRID) [PMID 22810585, 29117863, 35831314]; HNRNPAB (IntAct/BioGRID) [PMID 22810585, 29117863]; HNRNPC (IntAct/BioGRID) [PMID 22810585, 29117863]; HNRNPCL1 (IntAct) [PMID 28169297]; HNRNPCP2 (BioGRID) [PMID 29117863]; HNRNPD (IntAct/BioGRID) [PMID 22810585, 29117863]; HNRNPDL (IntAct) [PMID 22810585]; HNRNPF (IntAct/BioGRID) [PMID 22810585, 29117863]; HNRNPH1 (IntAct/BioGRID) [PMID 22810585, 29117863, 36611995]; HNRNPH2 (IntAct) [PMID 22810585]; HNRNPH3 (IntAct/BioGRID) [PMID 22810585, 29117863]; HNRNPK (IntAct) [PMID 22810585]; HNRNPL (IntAct/BioGRID) [PMID 22810585, 29117863]; HNRNPR (IntAct/BioGRID) [PMID 22810585, 29117863]; HNRNPU (IntAct/BioGRID) [PMID 22810585, 29117863]; HNRNPUL1 (IntAct/BioGRID) [PMID 22810585, 29117863]; HNRNPUL2 (BioGRID) [PMID 29117863].